# abnormal melanoblast morphology

Organism: Mus musculus
Source: Mouse Genome Informatics, Mammalian Phenotype annotations of single-gene genotypes

any structural anomaly of a cell that originates from the neural crest and differentiates into a pigment cell

Genes whose perturbation gives this phenotype (6):
- Fscn1 (fascin actin-bundling protein 1): Fscn1<Gt(OST124903)Lex>/Fscn1<Gt(OST124903)Lex> PMID:23633513
- Kitl (kit ligand): Kitl<Sl-d>/Kitl<Sl-d> PMID:1280558
- Kit (Kit proto-oncogene receptor tyrosine kinase): Kit<W-bd>/Kit<W-bd> PMID:9006068; Kit<W-bd>/Kit<+> PMID:9006068
- Sox10 (SRY (sex determining region Y)-box 10): Sox10<tm3(Sox8)Weg>/Sox10<tm3(Sox8)Weg> PMID:16790476; Sox10<tm6(Sox100B)Weg>/Sox10<tm6(Sox100B)Weg> PMID:20144603; Sox10<tm1Weg>/Sox10<tm1Weg> PMID:11156606
- Edn3 (endothelin 3): Edn3<ls>/Edn3<ls> PMID:14138974
- Gli3 (GLI-Kruppel family member GLI3): Gli3<Mos1>/Gli3<Mos1> PMID:18397875

Identifier: MP:0009783
Parent terms: is a abnormal neural crest cell morphology
